glutamate degradation X
Mus musculus, MouseCyc, ConsensusPathDB

Genes (2):
- ENSMUSG00000108799
- Glud1 (glutamate dehydrogenase 1)
